ion channel regulator activity
Canis lupus familiaris, Gene Ontology annotations

Modulates the activity of a channel via direct interaction with it. A channel catalyzes energy-independent facilitated diffusion, mediated by passage of a solute through a transmembrane aqueous pore or channel.

Identifier: GO:0099106
Parent terms: is a channel regulator activity
Child terms with annotated genes: calcium channel regulator activity (23); ion channel inhibitor activity (20); potassium channel regulator activity (48); sodium channel regulator activity (24); chloride channel regulator activity (5)
Aspect: molecular function
Evidence codes: IBA biological aspect of ancestor; IEA electronic annotation

Genes annotated directly (1):
- UNC93A (unc-93 homolog A): enables, IBA

Genes annotated directly: enables, IEA (11):
- A0A8I3MJK1
- A0A8I3Q152
- FXYD1 (FXYD domain containing ion transport regulator 1)
- FXYD2 (FXYD domain containing ion transport regulator 2)
- FXYD3 (FXYD domain containing ion transport regulator 3)
- FXYD4 (FXYD domain containing ion transport regulator 4)
- FXYD5 (FXYD domain containing ion transport regulator 5)
- FXYD6 (FXYD domain containing ion transport regulator 6)
- FXYD7 (FXYD domain containing ion transport regulator 7)
- OXSR1 (oxidative stress responsive kinase 1)
- STK39 (serine/threonine kinase 39)

Further genes annotated to more specific terms (92):
KCNMB1, NEDD4, KCNV1, CLCN2, CAV3, KCNAB2, KCNE3, PHPT1, KCNMB2, KCNS1, A0A8I3PYI8, RRAD, KCNF1, CFTR, KCNE5, TMEM168, NHERF1, REM1, LRRC26, LRRC55, NEDD4L, FGF11, A0A8I3MQN7, KCNV2, CABP4,
SGK2, WNK1, SLC30A1, TMC7, KCNIP2, STOML3, DPP6, GLRX, KCNAB1, ADRB2, LRRC38, KCNG4, KCNMB4, CABP5, RASA3, SCN3B, DLG1, STIM1, CACNG1, KCNIP4, RANGRF, A0A8I3P4I4, KCNB1, KCNG1, CABP1,
KCNE2, KCNIP1, SCN1B, KCNMB3, LAMP1, SGK3, ANO9, BSND, ENSA, KCNB2, AKAP9, KCNIP3, CABP2, DPP10, GRM2, KCNS3, CACNG6, STOM, PRKCB, TMPRSS3, FGF12, STIMATE, CAV1, TSPAN13, KCNAB3,
STIM2, LRRC52, SNTA1, MICU1, NRROS, SGK1, WNK2, AMIGO1, MCUB, KCNS2, GRM7, PTPN3, KCNG3, FKBP1B, SCN2B, GEM, WNK4
